Organism: Mus musculus
Source: Gene Ontology annotations
Aspect: biological process
Evidence codes: IBA biological aspect of ancestor; IEA electronic annotation; IGI genetic interaction; IMP mutant phenotype

Genes annotated directly (4):
- Col5a1 (collagen, type V, alpha 1): acts upstream of or within, IGI with Col11a1 (results in development of tendon) PMID:21467034; IMP (results in development of tendon) PMID:21467034 | involved in, IEA
- Col11a1 (collagen, type XI, alpha 1): acts upstream of or within, IGI with Col5a1 (results in development of tendon) PMID:21467034; IMP (results in development of tendon) PMID:21467034 | involved in, IEA
- Comp (cartilage oligomeric matrix protein): acts upstream of or within, IMP PMID:19808781; IMP PMID:24312420 | involved in, IBA
- Scx (scleraxis scleraxis bHLH transcription factor): involved in, IMP PMID:17567668

Further genes annotated to more specific terms (2):
Bmp4, Mkx

GO term: tendon development
The process whose specific outcome is the progression of a tendon over time, from its formation to the mature structure. A tendon is a fibrous, strong, connective tissue that connects muscle to bone or integument and is capable of withstanding tension. Tendons and muscles work together to exert a pulling force.
Identifier: GO:0035989
Parent terms: is a connective tissue development
Child terms with annotated genes: tendon sheath development (1); tendon formation (3)
